Organism: Homo sapiens
Source: Probes & Drugs

Targets (14):
- CYP3A4 (cytochrome P450 family 3 subfamily A member 4): biochemical pActivity 4.53
- BTK (Bruton tyrosine kinase): covalent; biochemical pActivity 8.39; cellular pActivity 8.41
- JAK3 (Janus kinase 3): biochemical pActivity 6.73
- CYP2C8 (cytochrome P450 family 2 subfamily C member 8): biochemical pActivity 4.44
- CYP2C19 (cytochrome P450 family 2 subfamily C member 19): biochemical pActivity 4.21
- TEC (tec protein tyrosine kinase): biochemical pActivity 7.0; cellular pActivity 6.65
- BLK (BLK proto-oncogene, Src family tyrosine kinase): biochemical pActivity 6.77
- CYP2C9 (cytochrome P450 family 2 subfamily C member 9): biochemical pActivity 4.43
- EGFR (epidermal growth factor receptor): biochemical pActivity 6.21
- ERBB4 (erb-b2 receptor tyrosine kinase 4): biochemical pActivity 7.03
- BMX (BMX non-receptor tyrosine kinase): biochemical pActivity 7.82
- TXK (TXK tyrosine kinase): biochemical pActivity 8.47
- NLK (nemo like kinase): biochemical pActivity 7.39
- MYO3B (myosin IIIB): biochemical pActivity 6.67

Compound: BGB8035
